Regulator: MYCBP (MYC binding protein)
Species: Homo sapiens
Database: RegNetwork

Targets (14):
- AKAP1 (A-kinase anchoring protein 1)
- ARHGEF40 (Rho guanine nucleotide exchange factor 40)
- CFAP91 (cilia and flagella associated protein 91)
- CFL1 (cofilin 1)
- COPS6 (COP9 signalosome subunit 6)
- CPNE1 (copine 1)
- CPNE2 (copine 2)
- CPNE4 (copine 4)
- DISP3 (dispatched RND transporter family member 3)
- GDF9 (growth differentiation factor 9)
- MYC (MYC proto-oncogene, bHLH transcription factor)
- MYCBPAP (MYCBP associated protein)
- PTN (pleiotrophin)
- SSRP1 (structure specific recognition protein 1)
